Curated Gene Ontology annotations of one organism
Evidence codes: ISS sequence or structural similarity

mitochondrial electron transport, NADH to ubiquinone (biological process, GO:0006120)
- MT-ND3 (NADH-ubiquinone oxidoreductase chain 3): involved in, ISS

NADH dehydrogenase (ubiquinone) activity (molecular function, GO:0008137)
- MT-ND3: enables, ISS

mitochondrial inner membrane (cellular component, GO:0005743)
- MT-ND3: located in, ISS

Organism: Reithrodon auritus
